Organism: Canis lupus familiaris
Source: Gene Ontology annotations
Aspect: biological process
Evidence codes: IBA biological aspect of ancestor; IEA electronic annotation; ISS sequence or structural similarity

Genes annotated directly (2):
- TFRC (transferrin receptor): involved in, ISS
- SHLD1 (shieldin complex subunit 1): involved in, IBA; IEA

Genes annotated directly: involved in, IEA (6):
- MAD2L2 (mitotic arrest deficient 2 like 2)
- KMT5C (lysine methyltransferase 5C)
- TP53BP1 (tumor protein p53 binding protein 1)
- RIF1 (replication timing regulatory factor 1)
- HMCES (5-hydroxymethylcytosine binding, ES cell specific)
- PAXIP1 (PAX interacting protein 1)

Further genes annotated to more specific terms (5):
- IL4 (interleukin 4)
- MLH1 (mutL homolog 1)
- MSH2 (mutS homolog 2)
- TGFB1 (transforming growth factor beta 1)
- TNFSF13 (TNF superfamily member 13)

GO term: positive regulation of isotype switching
Any process that activates or increases the frequency, rate or extent of isotype switching.
Identifier: GO:0045830
Synonyms: positive regulation of class switch recombination; positive regulation of class switching; positive regulation of isotype switch recombination; up regulation of isotype switching; up-regulation of isotype switching; upregulation of isotype switching
Parent terms: is a positive regulation of immunoglobulin production; is a positive regulation of immunoglobulin mediated immune response; is a regulation of isotype switching; is a positive regulation of DNA recombination; is a positive regulation of B cell activation; is a positive regulation of developmental process
Regulates: positively regulates isotype switching
Child terms with annotated genes: positive regulation of isotype switching to IgE isotypes (1); positive regulation of isotype switching to IgA isotypes (4); positive regulation of isotype switching to IgG isotypes (4)
